Relations of Saccharomyces cerevisiae RFC4 in curated interaction databases, through Pathway Commons

RFC4 interacts with ACO1 (IntAct/BioGRID) [PMID 11805837]; ADH2 (IntAct/BioGRID) [PMID 11805837]; CCT8 (IntAct) [PMID 11805837]; DSN1 (BioGRID) [PMID 21107429]; IMD3 (IntAct) [PMID 16429126]; IMD4 (IntAct) [PMID 16429126]; PAB1 (IntAct) [PMID 16429126]; RFC1 (IntAct/BioGRID) [PMID 11805837, 15201901, 16429126, 16554755]; RFC2 (IntAct/BioGRID) [PMID 8995429, 11432854, 11805826, 11805837, 12390024, 14530260 and 3 more]; RFC3 (IntAct/BioGRID) [PMID 8063832, 11283351, 11805837, 14530260, 15201901, 16429126 and 1 more]; RFC5 (IntAct/BioGRID) [PMID 11805826, 15201901, 16429126, 16554755]; RPN2 (IntAct) [PMID 11805837]; RRP8 (IntAct) [PMID 16429126]; TOP1 (IntAct) [PMID 16429126]; USO1 (IntAct) [PMID 16429126].
RFC4 is in a complex with RFC1 (IntAct) [PMID 14681455, 15952889]; RFC2 (IntAct) [PMID 14681455, 15952889, 15964801, 23499004, 26212319]; RFC3 (IntAct) [PMID 14681455, 15952889, 15964801, 23499004, 26212319]; RFC5 (IntAct) [PMID 14681455, 15952889, 15964801, 23499004, 26212319].